tRNA-4-demethylwyosine synthase activity
Bos taurus, Gene Ontology annotations

Catalysis of the reaction: pyruvate + S-adenosyl-L-methionine + N1-methylguanine37 in tRNAPhe = L-methionine + 5'-deoxyadenosine + carbon dioxide + H2O + 4-demethylwyosine37 in tRNAPhe.

Identifier: GO:0102521
Parent terms: is a oxo-acid-lyase activity; is a catalytic activity, acting on a tRNA
Aspect: molecular function
Evidence codes: IEA electronic annotation

Genes annotated directly (1):
- TYW1 (tRNA-yW synthesizing protein 1 homolog (S. cerevisiae)): enables, IEA
